Organism: Danio rerio
Source: Gene Ontology annotations
Aspect: molecular function
Evidence codes: IBA biological aspect of ancestor; IDA direct assay; IEA electronic annotation; IMP mutant phenotype; IPI physical interaction; ISS sequence or structural similarity

Genes annotated directly (15):
- runx1 (RUNX family transcription factor 1): enables, IPI with ebf1a (has input ebf1a) PMID:30045885
- rbmx (RNA binding motif protein X-linked): enables, ISS
- bptf (bromodomain PHD finger transcription factor): enables, IDA PMID:26041917; IMP PMID:26041917
- tbx5a (T-box transcription factor 5a): enables, IEA; ISS; IBA
- cebp1 (CCAAT/enhancer binding protein (C/EBP) 1): enables, IDA (part of DNA-binding transcription factor activity; has input lyz) PMID:27268086
- rarab (retinoic acid receptor, alpha b): enables, IDA (part of negative regulation of transcription by RNA polymerase II; part of DNA-binding transcription repressor activity, RNA polymerase II-specific; has input ripply3) PMID:31091225; IMP (part of negative regulation of transcription by RNA polymerase II; part of DNA-binding transcription repressor activity, RNA polymerase II-specific; has input ripply3) PMID:31091225; IBA
- sars1 (seryl-tRNA synthetase 1): enables, ISS
- smad2 (SMAD family member 2): enables, IDA (occurs in chromatin; has input dusp4; directly positively regulates MAP kinase tyrosine/serine/threonine phosphatase activity) PMID:29275993; IBA
- irf2bp2b (interferon regulatory factor 2 binding protein 2b): enables, IDA (part of DNA-binding transcription repressor activity, RNA polymerase II-specific; part of negative regulation of macrophage differentiation; has input spi1b) PMID:31123027; IMP (part of DNA-binding transcription repressor activity, RNA polymerase II-specific; part of negative regulation of macrophage differentiation; has input spi1b) PMID:31123027
- myb (MYB proto-oncogene, transcription factor): enables, IDA (part of DNA-binding transcription factor activity; occurs in chromatin; has input lyz) PMID:27268086; IBA
- snapc4 (small nuclear RNA activating complex, polypeptide 4): contributes to, IBA
- mixl1 (Mix paired-like homeobox): enables, IDA (part of DNA-binding transcription activator activity, RNA polymerase II-specific; part of positive regulation of transcription by RNA polymerase II; occurs in chromatin; has input dusp4) PMID:29275993; IMP (part of DNA-binding transcription activator activity, RNA polymerase II-specific; part of positive regulation of transcription by RNA polymerase II; occurs in chromatin; has input dusp4) PMID:29275993; IBA
- npas4a (neuronal PAS domain protein 4a): enables, ISS
- klf1 (KLF transcription factor 1): enables, IMP (occurs in cardiac muscle cell) PMID:33833125; IBA
- e2f7 (E2F transcription factor 7): enables, IEA; ISS; IBA

Genes annotated directly: enables, IBA (440):
klf5b, sox19a, foxq1a, znf740a, meox2a, nacc1a, mafa, hoxb13a, en2b, smad1, pax2a, smad4a, tcf12, znf1117, tcf7l1b, zbtb48, hoxa9b, rfx4, her4.4, fezf1, si:ch73-299h12.8, bcl11bb, wu:fj13e08, myod1, si:dkey-79d12.4,
hoxb2a, zbtb47a, dlx1a, evx1, znf143b, rorab, mnta, sox14, raraa, pbx2, prdm15, stat4, fosaa, insm2, zeb1a, nr1d4a, mafga, si:ch211-142b24.6, sp9, ciarta, fezf2, znf628, pou4f3, znf280d, znf740b,
dlx2a, zgc:171422, sox18, e4f1, zbtb44, pbx1b, zgc:173721, zbtb39, nfatc2a, six1b, hivep2b, nr1h3, si:dkey-182i3.10, cc2d1a, pax3b, hoxa13b, foxa, zbtb41, vax1, gli1, mybl1, arnt, smad5, foxo1a, grhl2a,
hivep3b, si:rp71-45k5.2, hmx3b, smad9, znf536, si:cabz01063885.1, arnt2, gsc, si:ch73-109d9.2, dlx2b, pbx3a, mycla, irx4b, rfx3, foxo4, zbtb16b, tal1, nkx2-9, thap1, hoxb10a, ebf1b, mynn, foxi3a, fosl2l, pou5f3,
hoxb6b, hoxd9a, foxd2, nr4a3, egr2b, hoxd10a, tfap4, maza, hoxa4a, bcl11ba, onecut3a, ebf3a, mafaa, hoxc13b, lrrfip1b, thraa, hoxa5a, myf6, zgc:174703, hoxb9a, irf6, mafk, si:ch211-155e24.3, onecut2, si:dkey-253d23.2,
znf692, wizb, si:dkeyp-53d3.3, mxi1, hoxc11a, foxd1, hoxa11a, sp3b, foxk2a, bach2b, znf276, zbtb34, irx5a, si:ch211-79k12.2, gata1b, nfatc2b, mybl2a, fosl1b, hoxd4a, stat3, hoxb4a, sp1, sp6, foxp4, si:cabz01032474.1,
znf704, si:dkey-57k17.1, batf, wu:fb93c02, mazb, satb1b, si:cabz01021433.2, hhex, pparaa, kdm6ba, rela, nkx1-2b, hey2, ubp1, znf982, hoxb1b, en1a, foxf1, tfcp2l1, pax1b, znf296, mxd4, nr5a2, ovol1a, rx1,
foxi3b, pnx, foxf2b, prrx1b, znf1007, nr2f1b, znf367, si:ch211-86h15.1, foxc1a, znfl2a, sox1b, foxh1, foxj1b, bcl6ab, stat1b, roraa, nrf1, nr1h5, gmeb2, gata3, bmal2, pou6f1, glis3, otx2a, znf865,
tcf7l1a, znf219, hoxd11a, hoxc3a, si:dkeyp-121d2.7, hoxa1a, znf423, si:zfos-932h1.3, klf11a, irf4a, bsx, hey1, hoxc13a, mafba, tp53, nkx1-2a, si:ch211-241b2.4, hoxc10a, si:ch73-299h12.6, sox1a, her4.3, pou2f2b, hivep2a, rfx7b, zfhx2,
jund, tgif2, znf395a, foxl3, znf1186, pou3f1, foxj1a, six1a, sox21b, gata2b, pax6a, skor1b, nr1d2a, si:dkeyp-2e4.5, egr2a, pax6b, rargb, smad10a, egr1, rx2, cc2d1b, thrb, znf217, mef2ca, znf648,
si:cabz01071911.4, irx6a, znf148, mycb, creb3l3a, foxe1, rreb1a, sox5, kcnip3a, si:cabz01071912.2, vdra, prdm1c, sox2, nkx2.2a, atf6, hoxa3a, hoxc4a, si:ch211-284e13.5, hoxa11b, gmeb1, znf1102, dlx5a, prdm16, sp2, si:dkey-228b2.6,
ciartb, nkx6-3, im:7153199, rfx1b, hoxc1a, zbtb22b, zgc:153115, znf384b, znf770, znf384a, foxp1b, sp8b, si:ch211-153j24.3, irf3, dlx4a, carf, irf7, pou6f2, zgc:162972, hsf1, pou3f2b, pitx2, yy1b, myt1a, wiza,
si:dkey-210j14.3, creb3l3l, si:dkeyp-2e4.2, hoxb7a, si:ch211-148l7.4, zbtb24, dmtf1, hoxc5a, pou2f3, tfe3b, irf2b, zgc:113372, hoxa10b, dachb, hoxb6a, ebf2, vdrb, heyl, rreb1b, fosl1a, zbtb16a, pogza, rax, ikzf5, mef2cb,
dmrta2, zgc:101562, hlfb, pparda, nkx6-2, myclb, kdm6al, hoxa2b, eve1, hoxb5b, si:ch211-207i20.2, zfx, bmal1b, si:ch211-261d7.6, dlx3b, hnf1bb, otx2b, hoxb1a, klf6a, znf1136, znf143a, nkx3.3, gata2a, irf9, zbtb22a,
hsf4, zgc:174653, znf1003, foxo1b, nr2f6b, sp3a, pax7a, stat2, sox3, rarga, dlx6a, rorcb, kdm6a, znf821, sox9a, hivep3a, nr2f1a, thap11, zbtb2b, irf5, vax2, si:dkey-34m19.3, znf408, hoxb3a, meox1,
foxj2, en2a, hoxd13a, klf2a, zgc:171506, hoxc9a, nr1d1, hoxa9a, wu:fe17e08, myca, si:cabz01071907.1, crx, hbp1, foxa2, dlx4b, zmp:0000001003, mxd3, msgn1, fosb, znf644a, znf710a, si:ch211-117k10.3, ikzf4, pitx3, her8a,
otx1, foxj3, sox8a, zgpat, emx1, pou3f3a, dmrt1, si:ch73-382f3.1, hoxc6a, foxk2b, hivep1, zgc:174310, onecutl, sox21a, hoxb5a, irx4a, rfx6, mxd1, foxc1b, hoxd3a, bcl11ab, ebf1a, hoxc6b, helt, si:ch73-221f6.3,
zgc:113030, hoxa13a, jdp2b, tal2, sox19b, si:cabz01069015.1, pou3f3b, klf3, meis2a, her8.2, hnf1ba, nr2f5, wu:fd12e08, foxd3, kdm6bb

Genes annotated directly: enables, IEA; IBA (22):
hnf4a nfe2 tbxta tbx6 e2f3 tbx1 tbx22 mgaa tbx2b rbpjl e2f1 e2f4 tbx16l e2f5 hnf4g e2f8 tbx15 tbx3b tbx21 tbx20 tbx3a tbx2a

Genes annotated directly: enables, IEA (14):
e2f2, e2f6, eomesa, mgab, nfat5b, nfe2l1b, nfe2l3, relb, tbr1a, tbx18, tbx19, tbx4, tbxtb, znf281a

Genes annotated directly: enables, IBA; IEA (6):
- mtf1 (metal-regulatory transcription factor 1)
- vezf1a (vascular endothelial zinc finger 1a)
- zfhx3a (zinc finger homeobox 3a)
- zfhx3b (zinc finger homeobox 3b)
- zfhx4 (zinc finger homeobox 4)
- znf281b (zinc finger protein 281b)

Genes annotated directly: enables, ISS; IBA (4):
- insm1a (INSM transcriptional repressor 1a)
- insm1b (INSM transcriptional repressor 1b)
- rfx2 (regulatory factor X, 2 (influences HLA class II expression))
- znf750 (zinc finger protein 750)

Further genes annotated to more specific terms (34):
- neurod4 (neuronal differentiation 4)
- esrrd (estrogen-related receptor delta)
- usf2 (upstream transcription factor 2, c-fos interacting)
- rxrgb (retinoid X receptor, gamma b)
- bhlhe22 (basic helix-loop-helix family, member e22)
- srfa (serum response factor a)
- atoh8 (atonal bHLH transcription factor 8)
- rxrbb (retinoid x receptor, beta b)
- neurod6a (neuronal differentiation 6a)
- atoh1c (atonal bHLH transcription factor 1c)
- esr1 (estrogen receptor 1)
- rxrab (retinoid x receptor, alpha b)
- creb3l2 (cAMP responsive element binding protein 3 like 2)
- olig1 (oligodendrocyte transcription factor 1)
- neurod6b (neuronal differentiation 6b)
- nr6a1b (nuclear receptor subfamily 6, group A, member 1b)
- neurog1 (neurogenin 1)
- clocka (clock circadian regulator a)
- esrra (estrogen related receptor alpha)
- rxraa (retinoid X receptor, alpha a)
- creb3l1 (cAMP responsive element binding protein 3 like 1)
- creb1b (cAMP responsive element binding protein 1b)
- esr2b (estrogen receptor 2b)
- neurod1 (neuronal differentiation 1)
- nr6a1a (nuclear receptor subfamily 6, group A, member 1a)
- neurod2 (neuronal differentiation 2)
- rxrga (retinoid x receptor, gamma a)
- tcf21 (transcription factor 21)
- rxrba (retinoid x receptor, beta a)
- atoh1a (atonal bHLH transcription factor 1a)
- creb5a (cAMP responsive element binding protein 5a)
- crema (cAMP responsive element modulator a)
- usf1 (upstream transcription factor 1)
- atoh7 (atonal bHLH transcription factor 7)

GO term: RNA polymerase II cis-regulatory region sequence-specific DNA binding
Binding to a specific upstream regulatory DNA sequence (transcription factor recognition sequence or binding site) located in cis relative to the transcription start site (i.e., on the same strand of DNA) of a gene transcribed by RNA polymerase II.
Identifier: GO:0000978
Parent terms: is a RNA polymerase II transcription regulatory region sequence-specific DNA binding; is a cis-regulatory region sequence-specific DNA binding
Child terms with annotated genes: serum response element binding (1); estrogen response element binding (6); cAMP response element binding (5); retinoic acid-responsive element binding (6); vitamin D response element binding (2); E-box binding (17)
